Disease: phenylketonuria
Species: Drosophila melanogaster
Database: Alliance of Genome Resources disease annotations
Description: An amino acid metabolic disorder that is characterized by a mutation in the gene for the hepatic enzyme phenylalanine hydroxylase (PAH), rendering it nonfunctional.
Identifier: DOID:9281
Synonyms: atypical phenylketonuria; atypical PKU; BH4 deficiency; classical phenylketonuria; Folling's disease; Folling Disease
Parent terms: is a Metabolic Brain Diseases, Inborn; is a amino acid metabolic disorder
Child terms with annotated genes: BH4-deficient hyperphenylalaninemia C (1); BH4-deficient hyperphenylalaninemia D (1); BH4-deficient hyperphenylalaninemia A (1); BH4-deficient hyperphenylalaninemia B (1)
Evidence codes: IEA electronic annotation

Associated genes (10):
- Hn (Henna): implicated, CEA (P{TKO.GS00942}unspecified) PMID:38416643 | implicated via orthology, IEA based on PAH (Hsa), Pah (Mmu), pah-1 (Cel)
- Duox (Dual oxidase): implicated via orthology, IEA based on bli-3 (Cel)
- pr (purple): implicated via orthology, IEA based on PTS (Hsa)
- jdp (jdp): implicated via orthology, IEA based on DNAJC12 (Hsa)
- Dhpr (Dihydropteridine reductase): implicated via orthology, IEA based on QDPR (Hsa)
- CatB (Catalase B): marker via orthology, IEA based on Cat (Rno)
- Zw (Zwischenferment): marker via orthology, IEA based on G6pd (Rno)
- Cat (Catalase): marker via orthology, IEA based on Cat (Rno)
- CG7140 (uncharacterized protein): marker via orthology, IEA based on G6pd (Rno)
- aay (astray): marker via orthology, IEA based on Psph (Rno)

Further genes annotated to more specific terms (2):
- Pcd (pterin-4a-carbinolamine dehydratase)
- Pu (Punch)
